Organism: Homo sapiens
Source: Harmonizome dataset GO Biological Process Annotations 2023
Set type: biological process
Association: gene-biological process associations from curated gene annotations
Measurement: association by literature curation

Genes (33):
CHST11, BMPR1B, CHST9, EXT1, IGF1, UGDH, CHST13, SLC35D2, XYLT1, CANT1, B3GAT2, CSGALNACT1, BMPR2, GAL3ST4, B4GALT7, B3GAT1, CSGALNACT2, CHST8, B3GALT6, B3GAT3, FOXL1, EXTL3, HS3ST3B1, CHST12, CHST10,
GLCE, GAL3ST3, EXT2, NDST3, PXYLP1, XYLT2, EXTL1, FAM20B

Gene set: proteoglycan biosynthetic process
The chemical reactions and pathways resulting in the formation of proteoglycans, any glycoprotein in which the carbohydrate units are glycosaminoglycans. (Gene Ontology, GO_0030166)
Link: http://amigo.geneontology.org/amigo/term/GO_0030166
